Gene list: PMC3371315-NIHMS350140-supplement-9.xls-MCF7-T47D-SK-453 Up MCF7-T47D x-Supplementary Table 2 ER-positive FOXA1 Signature Genes Increased Only In MCF7 And T47D Cells With Knockdown Of FOXA1
Species: Homo sapiens
Database: Enrichr library Rummagene signatures
Study: PMC3371315
Set type: gene sets mined from supplementary tables of open-access papers
Resource: https://rummagene.com/

Labelled up (821):
DNAH7, PHAF1, SDF4, MED26, COG2, COX4I1, PHLPP2, SLC66A2, USP40, ATP6V1D, ENC1, SCNM1, API5, ADI1, OAZ1, CCDC120, INTS15, EFNA1, STOML1, YIF1A, LRRFIP1, CA11, PFKFB2, SMYD3, ZNF267,
DNAJC25, ATP6V1A, ITGB1, ANKRD35, JAZF1, RNF123, ARMH1, WWOX, RAB21, ANKRD13A, ANK1, PDPK1, FAM171B, HINFP, KCTD5, PAK2, TUBGCP5, ZNF708, ZNF169, AP3M1, FBXO3, COPZ2, CCT8, HELQ, NCOA4,
DOCK9, HERC4, AGPAT1, ZMYM6, ZDHHC7, RNF19A, RHOBTB2, ZNF726, DNAJC1, MAN1A2, SEC24C, BRD3OS, YPEL2, CAT, NBAS, WBP1L, MAP1LC3B, YWHAZ, FBXO38, SORBS1, TMEM201, PCDHAC2, MYO1F, VPS35, RTCB,
CERT1, ADAP2, DHX32, PCDHGA8, TMCO6, MAP7D1, MKNK2, GABARAP, PARN, MYO1E, TPRG1L, MAP3K4, COQ10B, SKAP2, ZBTB20, ASAH1, GPR155, FIG4, KRT18, SERINC5, EIF2AK3, LRP10, DNAAF10, FECH, CLTC,
BEX4, ALG2, GTF2IRD2B, CEP19, EXTL3, AKAP8L, CFL2, EPHX1, LNPEP, HIPK1, SOBP, CTAGE4, EIF3C, MED8, HERPUD1, SUCLG1, TERF2IP, HTATIP2, RAB11A, LPXN, RIOK2, GBF1, RABGAP1, DCAF4, KLHL12,
RPN1, FARP2, SARAF, SEC23A, SLC71A1, GEMIN8, CTAGE8, IPO4, EIF2B4, DIABLO, ZNG1C, HSBP1, TOR1AIP2, SEC23IP, SDE2, PLRG1, EIF3D, RBMS1, EIF3CL, OTUD1, SRPRA, ACAA1, RELCH, ZNF136, FUCA1,
ZZEF1, MYO1B, ANXA11, NUDT4, PLK2, ENTPD6, AFF4, MAU2, USP6NL, TMEM88, HSPA9, ZNF347, AMPD3, PGM1, NKX3-2, PLA2G4C, GPR146, STK3, TMEM250, TRMT2A, ANKHD1-EIF4EBP3, ZNF562, HARS1, GPNMB, CEP164,
PPP1CB, HCFC2, SAXO2, MAML1, FBXO33, BIN1, RTL5, NSF, EMC1, CHKA, UCP3, PHF20L1, DCBLD2, RNF216, CTAGE1, IK, TCF15, CLP1, EZH1, LIPA, LIN7A, ABTB3, GALNT2, KRTAP6-1, TOR1B,
MT-CO1, PCOLCE2, MAP3K3, SRP54, ATXN7L1, ZNF791, KMT5B, LMBR1L, MARK3, TBC1D10C, PIGG, FOXD4L5, NRDC, TFG, DCTN5, RBL2, BIRC6, PGLYRP4, CA5B, RRP9, INPP5K, ZNG1A, FAM3C, ZER1, PMVK,
ZBTB48, NBEA, GSR, CAP1, DCAF7, L3MBTL2, PPP1R11, HNRNPLL, ABCC5, SCAPER, ABCA1, PUF60, SAFB2, EPB41L5, MUL1, RPS13, TMEM108, ITGB8, STAT3, PPP3R1, SS18, SLC25A21, RAB11FIP5, SEMA3E, TSLIG3A,
SPTBN5, C2CD2, HERC3, ZYG11B, REC8, GLIPR1L2, SCIN, TPP2, MKRN2, DDX27, ARL15, BFAR, LHPP, WDR1, SPTAN1, LAMTOR3, PALS1, SELENBP1, CRYGS, IREB2, RBPJ, ZNF716, MANSC1, DNAJB4, MFSD12,
CIITA, ZBED4, SEC23B, UBE4A, VTA1, TMEM50A, MANBA, ACSL1, ATXN7, WDR20, NACC1, MORN5, ST13P4, IFNGR2, CUL4B, DCUN1D2, PRR13, COQ7, PHF20, XPR1, GLB1, NPFF, ZNF740, SELENOI, NCKAP1,
EARS2, NDFIP1, ATP6V1H, NPR3, FNBP1, DCAF4L2, EXOC4, NPEPPS, TMED10, TTLL11, TMEM33, DICER1, GARIN1B, SNX19, ADAM9, BGLAP, DCAF12, CLCN5, DENND10, ZNF90, BAIAP2, EXOC8, WDR77, PPP2R1B, CASP9,
HSPA1A, CYB5R1, AK2, UBQLN1, ZMAT1, SQSTM1, TSPAN12, ITPR1, AHCYL2, BACE2, ENAH, GOPC, ELF3, SESN2, PGM2L1, HSPB1, PIGM, PSMD5, ZMAT3, CUL7, ZCCHC7, NKIRAS1, STXBP1, ARHGAP5, SIK2,
HSPA4, ZDHHC9, MCFD2, TERF2, TSPYL1, EXOC6B, PPP1R37, PTPN6, EIF3B, LMBRD2, RNF43, BSG, SRGAP1, DRAM1, STRAP, ZNF490, CCPG1, PLD1, ERICH6, MALSU1, RHBDF1, ASCC3, DHX40, UPP1, FOXD4L6,
CAPRIN2, BCAS3, MTHFR, NPLOC4, PXN, SYNJ1, GPRC5A, LHFPL4, RAB29, LRRC1, ZNF263, PDE4DIP, JADE3, SERTAD3, KDM6B, ZNF841, RARS1, GPR37, RNF14, TMEM248, SPAST, USP36, DDR1, ZNF451, ATP6V1E1,
ZNF160, TUT7, GOLGB1, CDC50A, RAF1, CFAP251, PTPRJ, SLC22A1, RC3H2, MAFG, FBXL2, QSOX2, GYG1, PRRC1, CTSO, MAGT1, BCAR3, ARHGAP21, OS9, EIF5B, PICALM, SLC35D1, USP25, GOLGA1, ANKHD1,
ARPP19, CHERP, ITGA3, GCC1, SH3GL1, EPS15, HMGCLL1, MTG1, KIDINS220, ATG4A, NF2, PRKAB1, SASH1, ZNF561, PIK3C3, RGS2, TYW1B, ANXA5, MPHOSPH8, ATP6AP1, TSPYL2, ULK4, DNAJB2, ALKBH1, PIAS1,
ID2, PURA, SMAD3, UXS1, ZRSR2, ADPGK, GALNT6, MINPP1, TJP2, CTSB, DDX24, ID3, MIB2, ZNF394, MR1, ATP8B1, FRMD6, GRIPAP1, OSGIN2, KHDC4, RHOQ, TRNP1, IP6K2, PPP6R3, TAF6L,
GDAP2, RHOBTB3, FOXD4L3, ETNK1, ANKRD42, HIVEP2, CTAGE15, GNG12, ME2, AMIGO1, ENO1, YBX3, ZNF670, RABL3, LRRC17, EFNB2, ATF6, HARBI1, ZNG1E, ZDHHC21, TRMT61A, GGNBP2, CLBA1, ARMCX5-GPRASP2, EIF3F,
KDM4C, CC2D1B, ZNF117, UBTD2, ARF4, FAM120B, PPP2CA, CTAGE9, CCNG2, PSME4, MLF1, UBXN2B, SPTLC2, DNAJC4, RMDN3, KLHL11, ZNF287, ITGB7, RBKS, NUDCD3, TSPAN15, DRC4, SDCCAG8, TFAP2A, CAST,
ATXN10, RAB12, GABARAPL1, PIN4, GAPVD1, ILDR1, ZFYVE1, RUNDC3B, B4GALT1, RNF125, CCDC186, SREK1IP1, BUD23, ZNF124, MED6, ATMIN, PLAU, DNAJB12, SOX13, TAF4, RIOX2, AK8, EXOC2, TMEM42, LAT,
FOXD4L1, CFAP91, APP, LRP11, TRIM69, NDUFAF6, PDCD6IP, CAPZA2, SNX25, CTR9, MIA2, SLC23A2, FOXD4L4, KLC1, RBCK1, RSPRY1, SLC31A1, OSBPL2, SLC11A2, TTC6, ATP6V1C1, TFIP11, TNKS2, L3MBTL1, SSU72,
SLC30A1, TMEM184C, AMN, EGLN1, FOXO1, NCOA3, BTRC, WDR45, CRACDL, DOCK8, ST13P5, XPO5, MAP1LC3B2, MCPH1, SLC25A43, ZNG1F, FLVCR2, TCTN1, GTF2IRD2, GHR, TRAPPC12, RGL1, ZMYM4, SPACDR, TMED9,
UBE2D3, CCNO, TMOD2, PRDM2, TAOK3, DEDD2, DNAJC25-GNG10, CTTN, ARMC9, UBE2J1, PCSK7, CITED2, PTPMT1, CLK1, TBC1D32, NPY1R, RLBP1, GNS, VCL, SLC46A3, NUMB, ATP10D, ANKFY1, CTAGE6, JHY,
ZDHHC5, OTUB1, HTATSF1, EDEM3, CYB561, GABARAPL3, ANGEL1, AFTPH, NEU1, RBBP5, DGUOK, BBX, AP3D1, ZC3H13, MAP3K14, SRP68, CBLB, RIPK4, RBBP6, DCTN4, ACSS1, LONP2, CA13, QSOX1, MEF2A,
TCP10L, GHITM, TYW1, PAFAH1B2, TRAPPC11, RAB14, HS2ST1, KRTAP6-2, ZNF836, YTHDF1, SLC25A44, APMAP, VTCN1, TTC9, YY1, NUFIP2, F11R, SKP1, SEC31A, GPRASP2, MAP4K4, UBAC2, SH3KBP1, ASAP1, ZNF728,
ZNF732, PCSK6, TLN1, SNRPA1, SUPV3L1, CSRNP2, FCGBP, ARHGAP12, SLC29A3, G3BP1, GRB2, SNX3, TSPAN31, ZNF665, TPP1, DEXI, TMEM150A, DHX29, ZBTB43, PGPEP1, CTNNA1, DRC3, TP53, HGS, NPHP1,
ZNF595, PIK3C2B, NACC2, PALM2AKAP2, GTF2A1, ARF3, KDM5B, ST13, TACSTD2, FOXD4, EFR3A, DCAF13, GOSR1, SLC30A5, RMND5A, TM4SF4, MTERF4, HDAC5, STRN4, PRKG1, BCL2L10, MRPL49, FAM209A, SLK, DOLK,
ZNF524, SYNRG, ATP6V0D1, ST14, KANSL1L, ZNF718, ZNF266, MORF4L1, TARS3, EMC4, PCDH7, EDARADD, APBB2, WDR5B, MIPEP, TMED6, YWHAB, RCCD1, TEX261, TRPC1, TMEM45B, ZRSR2P1, DCAF4L1, RIOK3, AKAP13,
PDK2, IFT88, FTO, HSPA1L, MKLN1, RNF146, TMEM203, GRIN2C, COPB1, AGRN, ALDH5A1, RASEF, FAM209B, SNX12, FAM8A1, ZNG1B, MKNK1, WDR91, MMAB, ACOX1, PGRMC2, SOCS6, BBOF1, SLC15A4, HOXC13,
BICDL2, CLTA, MAP3K13, CRIM1, ADAM10, EIF2AK1, LSR, DDX54, ITSN2, PUM1, AVIL, RBM27, MTMR3, GALNS, DYNC1H1, DENND10P1, FGF12, SMAD2, SLC39A2, AVL9, NEK11, GPR87, CLCC1, KIF1C, IL27,
SPAG9, RPRM, CCDC87, GNPDA1, TMEM79, TSPYL6, STBD1, OSBPL11, CTDP1, DKC1, EPHA2, POFUT2, SESN1, R3HDM2, KRTAP6-3, UPF3A, TRIM44, PDPK2P, STAU1, ZGPAT, YTHDF3
